Organism: Mus musculus
Source: miEAA, GO Annotations indirect mature

microRNAs (1):
mmu-miR-15a-5p

microRNA set: succinate-CoA ligase activity (GO:0004774)
